Relations of Homo sapiens NDUFS3 in curated interaction databases, through Pathway Commons

NDUFS3 interacts with AARS2 (BioGRID) [PMID 34079125]; ACAD9 (IntAct/BioGRID) [PMID 24344204, 26186194, 27499296, 28514442, 32877691]; ACOT13 (BioGRID) [PMID 27499296]; ACTB (BioGRID) [PMID 31536960]; ADRB2 (BioGRID) [PMID 23798571]; AGPS (BioGRID) [PMID 31536960]; AIFM1 (IntAct/BioGRID) [PMID 29568061]; ANKRD34C (BioGRID) [PMID 31536960]; APOE (BioGRID) [PMID 31536960]; APOO (BioGRID) [PMID 32877691]; APP (BioGRID) [PMID 31536960]; ARAF (BioGRID) [PMID 29777862]; ARL6IP4 (IntAct) [PMID 32814053]; ARMC8 (BioGRID) [PMID 29911972]; ARMCX3 (BioGRID) [PMID 31536960]; ASPH (BioGRID) [PMID 31536960]; ASXL2 (BioGRID) [PMID 36180891]; ASXL3 (BioGRID) [PMID 36180891]; ATP1B1 (BioGRID) [PMID 26344197]; ATP1B3 (BioGRID) [PMID 26344197]; ATP2A2 (BioGRID) [PMID 31536960]; ATP5F1B (BioGRID) [PMID 31536960]; ATP5F1C (BioGRID) [PMID 27499296, 31536960]; ATP5ME (BioGRID) [PMID 27499296]; ATP5PB (BioGRID) [PMID 27499296].
NDUFS3 interacts with ATP5PD (BioGRID) [PMID 27499296]; ATP5PF (BioGRID) [PMID 27499296]; ATP5PO (BioGRID) [PMID 27499296]; ATP6V1A (BioGRID) [PMID 31536960]; ATP6V1B2 (BioGRID) [PMID 31536960]; ATP6V1E1 (BioGRID) [PMID 31536960]; AUH (BioGRID) [PMID 32877691]; AURKAIP1 (IntAct/BioGRID) [PMID 29568061]; AURKB (BioGRID) [PMID 31586073]; BCKDHA (BioGRID) [PMID 27499296, 31536960]; BCKDHB (BioGRID) [PMID 31536960]; BIRC3 (BioGRID) [PMID 30948266]; BRD4 (BioGRID) [PMID 30554943]; C15orf48 (BioGRID) [PMID 27499296]; C1QBP (BioGRID) [PMID 27499296, 32877691]; C8orf82 (BioGRID) [PMID 32877691]; C9orf78 (BioGRID) [PMID 35241646]; CALR (BioGRID) [PMID 31536960]; CANX (BioGRID) [PMID 31536960]; CBR3 (BioGRID) [PMID 27499296]; CCDC90B (BioGRID) [PMID 32877691]; CCNF (BioGRID) [PMID 33729478, 36114006]; CDC42 (BioGRID) [PMID 31871319]; CDK20 (BioGRID) [PMID 28534518]; CDK7 (BioGRID) [PMID 36042349].
NDUFS3 interacts with CFTR (IntAct) [PMID 26618866]; CHCHD1 (BioGRID) [PMID 32877691]; CHCHD10 (BioGRID) [PMID 27499296]; CHCHD2 (BioGRID) [PMID 27499296]; CISD3 (BioGRID) [PMID 27499296]; CIT (BioGRID) [PMID 31586073]; CLPB (BioGRID) [PMID 27499296, 32877691]; CLPP (BioGRID) [PMID 32628020]; CLPX (BioGRID) [PMID 27499296]; COA3 (BioGRID) [PMID 31536960]; COQ8A (IntAct/BioGRID) [PMID 27499296, 32707033]; COQ9 (BioGRID) [PMID 27499296]; CORO1C (BioGRID) [PMID 31536960]; COX14 (IntAct/BioGRID) [PMID 29568061]; COX15 (IntAct/BioGRID) [PMID 29128334, 32877691]; COX4I1 (IntAct/BioGRID) [PMID 29568061, 31536960, 34079125]; COX5A (BioGRID) [PMID 31536960]; COX6A1 (BioGRID) [PMID 27499296]; COX6C (BioGRID) [PMID 27499296, 31536960]; COX7A2 (BioGRID) [PMID 27499296, 31536960]; COX7A2L (BioGRID) [PMID 31536960]; COX7C (BioGRID) [PMID 31536960]; COX8A (BioGRID) [PMID 34079125]; CPT2 (BioGRID) [PMID 26186194]; CRY1 (BioGRID) [PMID 25756610].
NDUFS3 interacts with CRYZ (BioGRID) [PMID 32877691]; CS (BioGRID) [PMID 32877691, 34079125]; CSNK1A1 (BioGRID) [PMID 27684187]; CUL3 (IntAct/BioGRID) [PMID 21145461, 26949739, 35563538]; CUL7 (BioGRID) [PMID 24711643]; CYB5R3 (BioGRID) [PMID 27499296]; CYC1 (BioGRID) [PMID 26344197, 27499296, 31536960]; DDX28 (BioGRID) [PMID 32877691]; DHRS4 (BioGRID) [PMID 27499296]; DHX30 (BioGRID) [PMID 32877691]; DIABLO (BioGRID) [PMID 32877691]; DLD (IntAct/BioGRID) [PMID 29128334]; DNAJA3 (BioGRID) [PMID 33957083]; DNAJC15 (BioGRID) [PMID 33957083]; DNAJC19 (BioGRID) [PMID 33957083]; DNAJC28 (BioGRID) [PMID 33957083]; DNAJC30 (BioGRID) [PMID 33957083, 33961781]; DTD2 (BioGRID) [PMID 35831314]; E2F1 (BIND) [PMID 12808131]; ECH1 (BioGRID) [PMID 27499296]; ECI2 (BioGRID) [PMID 27499296]; ECSIT (IntAct/BioGRID) [PMID 24344204, 26186194, 28514442, 33961781]; EEF2 (BioGRID) [PMID 31536960]; EFTUD2 (BioGRID) [PMID 28515276]; EGFR (BioGRID) [PMID 24797263].
NDUFS3 interacts with EGLN3 (BioGRID) [PMID 26972000]; EMC2 (BioGRID) [PMID 31536960]; EMC4 (BioGRID) [PMID 31536960]; EMC8 (BioGRID) [PMID 31536960]; ESR1 (IntAct/BioGRID) [PMID 31527615]; ESR2 (BioGRID) [PMID 29509190]; ETFA (BioGRID) [PMID 27499296]; EXD2 (BioGRID) [PMID 32877691]; FASTKD2 (BioGRID) [PMID 32877691]; FASTKD3 (BioGRID) [PMID 32877691]; FASTKD5 (BioGRID) [PMID 32877691]; FHIP1B (IntAct) [PMID 34882091]; FHIP2B (IntAct) [PMID 34882091]; FN1 (IntAct/BioGRID) [PMID 19738201]; FOXRED1 (BioGRID) [PMID 25678554]; FZR1 (BioGRID) [PMID 33306668]; GATD3 (BioGRID) [PMID 32877691]; GFM1 (BioGRID) [PMID 27499296, 32877691]; GFM2 (BioGRID) [PMID 32877691]; GLE1 (BioGRID) [PMID 29395067]; GLRX5 (BioGRID) [PMID 27499296]; GOLT1B (IntAct/BioGRID) [PMID 26496610]; GPR45 (BioGRID) [PMID 33961781]; GRSF1 (BioGRID) [PMID 29395067, 32877691]; GZMA (IntAct/BioGRID) [PMID 18485875].
NDUFS3 interacts with HADHA (BioGRID) [PMID 31536960]; HADHB (BioGRID) [PMID 31536960]; HIF1AN (BioGRID) [PMID 26972000]; HINT2 (BioGRID) [PMID 32877691]; HMOX2 (BioGRID) [PMID 31536960]; HNF4A (BIND) [PMID 14988562]; HNRNPL (BioGRID) [PMID 28611215]; HSCB (IntAct/BioGRID) [PMID 28380382, 33957083]; HSP90B1 (BioGRID) [PMID 31536960]; HSPA9 (BioGRID) [PMID 33957083]; HSPD1 (IntAct/BioGRID) [PMID 29568061]; HTRA2 (BioGRID) [PMID 27499296]; HTT (IntAct) [PMID 17500595]; HUWE1 (BioGRID) [PMID 25147182]; ILK (IntAct/BioGRID) [PMID 23455922]; ILVBL (BioGRID) [PMID 26344197]; IMMP1L (IntAct/BioGRID) [PMID 31617661]; IMMP2L (IntAct/BioGRID) [PMID 31617661]; IMMT (BioGRID) [PMID 27499296, 31536960]; ITGA4 (BioGRID) [PMID 22623428]; JUN (IntAct) [PMID 25609649]; KAT6A (BioGRID) [PMID 36180891]; KDF1 (BioGRID) [PMID 32239614]; KIF14 (BioGRID) [PMID 31586073]; KIF20A (BioGRID) [PMID 31586073].
NDUFS3 interacts with KIF23 (BioGRID) [PMID 31586073]; KRBOX4 (IntAct) [PMID 32814053]; LACTB (BioGRID) [PMID 31536960]; LAMTOR2 (BioGRID) [PMID 31536960]; LARP7 (BioGRID) [PMID 29845934]; LMAN2 (BioGRID) [PMID 26344197]; LMBR1L (BioGRID) [PMID 31073040]; LONP1 (BioGRID) [PMID 31536960, 32877691]; LRPPRC (BioGRID) [PMID 31536960, 32877691]; LRRC59 (BioGRID) [PMID 31536960]; LRRK2 (IntAct) [PMID 31046837]; LTK (IntAct/BioGRID) [PMID 35384245]; MAIP1 (BioGRID) [PMID 27499296]; MAP2K7 (IntAct/BioGRID) [PMID 32707033]; MAPK6 (IntAct/BioGRID) [PMID 26972000]; MAPT (IntAct) [PMID 35063084]; MCU (BioGRID) [PMID 32877691]; MCUB (BioGRID) [PMID 32877691]; MCUR1 (BioGRID) [PMID 32877691]; MDH2 (BioGRID) [PMID 32877691]; METTL15 (BioGRID) [PMID 32877691]; METTL17 (BioGRID) [PMID 32877691]; MGST3 (IntAct/BioGRID) [PMID 29568061, 31536960]; MICOS10 (BioGRID) [PMID 31536960]; MOB3C (BioGRID) [PMID 37536630].
NDUFS3 interacts with MOV10 (BioGRID) [PMID 22658674]; MRM1 (BioGRID) [PMID 29568061]; MRPL11 (BioGRID) [PMID 32877691]; MRPL13 (BioGRID) [PMID 27499296]; MRPL16 (BioGRID) [PMID 27499296]; MRPL22 (BioGRID) [PMID 27499296]; MRPL3 (BioGRID) [PMID 22939629]; MRPL46 (BioGRID) [PMID 27499296]; MRPL53 (BioGRID) [PMID 27499296]; MRPL58 (IntAct/BioGRID) [PMID 20186120, 32877691]; MRPS10 (BioGRID) [PMID 27499296]; MRPS12 (BioGRID) [PMID 32877691]; MRPS26 (BioGRID) [PMID 32877691]; MRRF (BioGRID) [PMID 32877691]; MT-CO2 (BioGRID) [PMID 31536960]; MT-ND1 (IntAct/BioGRID) [PMID 19688755, 24344204, 26186194, 26344197, 28514442, 33961781]; MT-ND2 (IntAct/BioGRID) [PMID 28514442]; MT-ND4 (IntAct/BioGRID) [PMID 19688755, 26186194, 28514442, 33961781]; MT-ND5 (IntAct/BioGRID) [PMID 24344204, 26186194, 28514442, 33961781]; MT-ND6 (IntAct/BioGRID) [PMID 18485875, 24344204]; MTCH2 (BioGRID) [PMID 26344197, 31536960]; MTERF3 (BioGRID) [PMID 32877691]; MTFMT (BioGRID) [PMID 32877691]; MTG1 (BioGRID) [PMID 32877691]; MTG2 (BioGRID) [PMID 32877691].
NDUFS3 interacts with MTHFS (BioGRID) [PMID 27499296]; MTIF2 (BioGRID) [PMID 32877691]; MTIF3 (BioGRID) [PMID 32877691]; MTNAP1 (BioGRID) [PMID 32877691]; MTRES1 (BioGRID) [PMID 32877691]; MTRF1 (BioGRID) [PMID 32877691]; MTRF1L (BioGRID) [PMID 32877691]; MTRFR (BioGRID) [PMID 32877691]; MYC (IntAct/BioGRID) [PMID 17314511, 29467282]; MYL12A (BioGRID) [PMID 31536960]; NANOG (BioGRID) [PMID 26687479]; NDUFA1 (BioGRID) [PMID 33961781]; NDUFA10 (IntAct/BioGRID) [PMID 19688755, 27499296]; NDUFA11 (IntAct/BioGRID) [PMID 19688755, 24344204, 27499296]; NDUFA12 (IntAct/BioGRID) [PMID 19688755, 24344204, 26186194, 26344197, 27499296, 28514442 and 1 more]; NDUFA13 (IntAct/BioGRID) [PMID 19688755, 24344204, 27499296, 33961781]; NDUFA2 (IntAct/BioGRID) [PMID 19688755, 24344204, 26186194, 27499296, 28514442, 33961781]; NDUFA3 (IntAct/BioGRID) [PMID 26186194, 27499296, 28514442, 33961781]; NDUFA4 (IntAct/BioGRID) [PMID 19688755, 27499296, 31536960]; NDUFA5 (IntAct/BioGRID) [PMID 19688755, 22939629, 24344204, 26186194, 27499296, 28514442 and 2 more]; NDUFA6 (IntAct/BioGRID) [PMID 12611891, 19688755, 27499296]; NDUFA7 (IntAct/BioGRID) [PMID 19688755, 24344204, 26186194, 27499296, 28514442, 33961781]; NDUFA8 (IntAct/BioGRID) [PMID 19688755, 21310150, 27499296, 31536960]; NDUFA9 (IntAct/BioGRID) [PMID 18485875, 19688755, 24344204, 26186194, 27499296, 28514442 and 2 more]; NDUFAB1 (BioGRID) [PMID 27499296].
NDUFS3 interacts with NDUFAF1 (IntAct/BioGRID) [PMID 17557076, 24344204, 26186194, 27499296, 28514442, 33961781]; NDUFAF3 (IntAct/BioGRID) [PMID 19688755, 24344204, 27499296, 33961781]; NDUFAF4 (IntAct/BioGRID) [PMID 19688755, 26186194, 27499296, 28514442, 33961781]; NDUFAF5 (IntAct/BioGRID) [PMID 26186194, 28514442, 33961781]; NDUFAF8 (BioGRID) [PMID 27499296]; NDUFB1 (IntAct/BioGRID) [PMID 26186194, 27499296, 28514442]; NDUFB10 (IntAct/BioGRID) [PMID 19688755, 24344204, 26186194, 27499296]; NDUFB11 (IntAct/BioGRID) [PMID 19688755, 24344204, 27499296, 28514442, 33961781]; NDUFB3 (IntAct/BioGRID) [PMID 19688755, 26186194, 27499296, 28514442, 33961781]; NDUFB4 (IntAct/BioGRID) [PMID 24344204, 26186194, 27499296, 33961781]; NDUFB5 (IntAct/BioGRID) [PMID 19688755, 26186194, 27499296, 28514442, 33961781]; NDUFB6 (IntAct/BioGRID) [PMID 18485875, 26186194, 28514442, 33961781]; NDUFB7 (IntAct/BioGRID) [PMID 19688755, 24344204, 27499296]; NDUFB8 (IntAct/BioGRID) [PMID 19688755, 24344204, 26186194, 27499296, 28514442, 31536960 and 1 more]; NDUFB9 (IntAct/BioGRID) [PMID 19688755, 26186194, 27499296, 28514442, 33961781]; NDUFC2 (IntAct) [PMID 19688755]; NDUFS1 (IntAct/BioGRID) [PMID 19688755, 24344204, 26186194, 26344197, 27499296, 28514442 and 3 more]; NDUFS2 (IntAct/BioGRID/HPRD) [PMID 15250827, 19688755, 22939629, 24344204, 26186194, 26344197 and 5 more]; NDUFS4 (IntAct/BioGRID) [PMID 19688755, 24344204, 26186194, 27499296, 28514442, 33961781]; NDUFS5 (IntAct/BioGRID) [PMID 19688755, 24344204, 27499296, 31536960, 33961781]; NDUFS6 (IntAct/BioGRID) [PMID 19688755, 24344204, 26186194, 27499296, 28514442, 33961781]; NDUFS7 (IntAct/BioGRID) [PMID 19688755, 22939629, 24344204, 26186194, 27499296, 28514442 and 2 more]; NDUFS8 (IntAct/BioGRID/HPRD) [PMID 15250827, 19688755, 22939629, 24344204, 26186194, 26344197 and 4 more]; NDUFV1 (IntAct/BioGRID) [PMID 19688755, 22939629, 24344204, 26186194, 27499296, 28514442 and 2 more]; NDUFV2 (IntAct/BioGRID) [PMID 15250827, 19688755, 22939629, 24344204, 26186194, 27499296 and 3 more].
NDUFS3 interacts with NDUFV3 (IntAct/BioGRID) [PMID 19688755, 24344204, 26186194, 27499296, 28514442, 33961781]; NGRN (BioGRID) [PMID 32877691]; NIPSNAP1 (BioGRID) [PMID 27499296, 31536960]; NNT (BioGRID) [PMID 31536960]; NOA1 (IntAct) [PMID 19103604]; NONO (BioGRID) [PMID 26344197]; NPHP1 (IntAct/BioGRID) [PMID 26638075]; NPLOC4 (BioGRID) [PMID 26344197]; NR2C2 (BioGRID) [PMID 30463901]; NTRK1 (BioGRID) [PMID 25921289]; NXF1 (BioGRID) [PMID 22658674]; OCIAD1 (BioGRID) [PMID 27499296, 29937147, 32877691]; OGDH (BioGRID) [PMID 31536960]; OTC (BioGRID) [PMID 32877691]; OXCT1 (BioGRID) [PMID 27499296]; P4HA1 (BioGRID) [PMID 31536960]; PARK7 (BioGRID) [PMID 19822128]; PARL (IntAct/BioGRID) [PMID 31617661]; PCCB (BioGRID) [PMID 31536960]; PDHA1 (BioGRID) [PMID 31536960, 34079125]; PDHB (BioGRID) [PMID 31536960]; PDK1 (IntAct/BioGRID) [PMID 29568061]; PHB1 (IntAct/BioGRID/HPRD) [PMID 15250827, 27025967, 31536960]; PHB2 (BioGRID) [PMID 31536960]; PITRM1 (BioGRID) [PMID 27499296].
NDUFS3 interacts with PJA2 (BioGRID) [PMID 35918402]; PLEKHA4 (BioGRID) [PMID 31091453]; PLPBP (BioGRID) [PMID 27499296]; PMPCA (BioGRID) [PMID 27499296, 32877691]; PMPCB (BioGRID) [PMID 27499296, 32877691]; POLDIP2 (BioGRID) [PMID 27499296]; PON2 (BioGRID) [PMID 31536960]; POR (BioGRID) [PMID 31536960]; POU5F1 (BioGRID) [PMID 26687479]; PPT1 (BioGRID) [PMID 26217791]; PRC1 (BioGRID) [PMID 31586073]; PRDM16 (BioGRID) [PMID 30462309]; PRKN (BioGRID) [PMID 24244333]; PSMB10 (BioGRID) [PMID 35271311]; PTPMT1 (BioGRID) [PMID 27499296]; PTPN11 (IntAct) [PMID 35384245]; PTPN18 (BioGRID) [PMID 27432908]; RAB5IF (BioGRID) [PMID 31536960]; RAF1 (BioGRID) [PMID 36244648]; RASL10B (IntAct/BioGRID) [PMID 21988832]; RBM39 (BioGRID) [PMID 28302793]; RCN2 (BioGRID) [PMID 31536960]; RECQL4 (BioGRID) [PMID 29229926]; RHOA (BioGRID) [PMID 31871319]; RHOG (BioGRID) [PMID 31871319].
NDUFS3 interacts with RHOH (BioGRID) [PMID 31871319]; RHOT2 (BioGRID) [PMID 32877691]; RMND1 (BioGRID) [PMID 32877691]; RNF123 (BioGRID) [PMID 29676528]; RNF43 (BioGRID) [PMID 35676246]; RNF8 (BioGRID) [PMID 35831895]; RPUSD3 (BioGRID) [PMID 32877691]; RPUSD4 (BioGRID) [PMID 32877691]; RUFY1 (BioGRID) [PMID 36282215]; SAMM50 (BioGRID) [PMID 22939629]; SCCPDH (BioGRID) [PMID 31536960]; SCO1 (IntAct/BioGRID) [PMID 27499296, 29568061]; SDHA (BioGRID) [PMID 22939629]; SFPQ (BioGRID) [PMID 26344197]; SFXN1 (IntAct/BioGRID) [PMID 29568061]; SFXN3 (BioGRID) [PMID 27499296]; SHMT2 (BioGRID) [PMID 22658674]; SLC16A1 (BioGRID) [PMID 27499296]; SLC25A12 (BioGRID) [PMID 32877691]; SLC25A51 (BioGRID) [PMID 32877691]; SLC3A2 (BioGRID) [PMID 22939629]; SLIRP (BioGRID) [PMID 32877691]; SOAT1 (IntAct/BioGRID) [PMID 29128334]; SOX2 (BioGRID) [PMID 34732716]; SPRTN (BioGRID) [PMID 33567341].
NDUFS3 interacts with SQSTM1 (BioGRID) [PMID 26043024]; SSBP1 (BioGRID) [PMID 22939629, 32877691]; STAT1 (IntAct) [PMID 26966684]; STK38L (IntAct) [PMID 30108113]; STOML2 (BioGRID) [PMID 27499296]; SURF1 (BioGRID) [PMID 22939629, 32877691]; SYVN1 (BioGRID) [PMID 31056421]; TACO1 (BioGRID) [PMID 32877691]; TAF1 (BIND) [PMID 12808131]; TBRG4 (BioGRID) [PMID 32877691]; TCTN3 (IntAct/BioGRID) [PMID 26638075]; TEFM (BioGRID) [PMID 32877691]; TFAM (BioGRID) [PMID 31536960, 32877691]; TGFB1 (BioGRID) [PMID 27684187]; TIMM29 (BioGRID) [PMID 32877691]; TIMM44 (BioGRID) [PMID 27499296]; TIMMDC1 (BioGRID) [PMID 27499296, 33961781]; TMEM11 (IntAct/BioGRID) [PMID 32296183]; TMEM126B (BioGRID) [PMID 26186194, 33961781]; TMEM14C (BioGRID) [PMID 22939629]; TMEM17 (IntAct/BioGRID) [PMID 26638075]; TMEM70 (BioGRID) [PMID 32877691]; TMPRSS4 (BioGRID) [PMID 34709727]; TMT1A (IntAct) [PMID 32814053]; TNIP2 (BioGRID) [PMID 27609421].
NDUFS3 interacts with TOMM22 (BioGRID) [PMID 31536960]; TOMM40 (BioGRID) [PMID 31536960]; TOMM5 (BioGRID) [PMID 31536960]; TPP1 (BioGRID) [PMID 31536960]; TRAP1 (BioGRID) [PMID 34079125]; TRIM28 (BioGRID) [PMID 29955894]; TRIM67 (BioGRID) [PMID 36215168]; TRMT61B (IntAct/BioGRID) [PMID 29568061]; TRUB2 (BioGRID) [PMID 32877691]; TSFM (BioGRID) [PMID 27499296, 32877691]; TUFM (BioGRID) [PMID 31536960, 32877691]; UBC (BioGRID) [PMID 16196087]; UBR2 (BioGRID) [PMID 25582440]; UQCR10 (BioGRID) [PMID 27499296]; UQCRB (BioGRID) [PMID 27499296]; UQCRC1 (BioGRID) [PMID 31536960]; UQCRC2 (BioGRID) [PMID 26344197, 27499296, 31536960]; UQCRFS1 (BioGRID) [PMID 27499296]; UQCRH (BioGRID) [PMID 31536960]; UQCRQ (BioGRID) [PMID 26344197, 31536960]; USP11 (BioGRID) [PMID 36490346]; VCAM1 (IntAct/BioGRID) [PMID 19738201, 22623428]; VCP (BioGRID) [PMID 31536960]; VDAC1 (IntAct/BioGRID) [PMID 29128334, 31536960]; VDAC2 (BioGRID) [PMID 31536960].
NDUFS3 interacts with VDAC3 (BioGRID) [PMID 31536960]; VIRMA (BioGRID) [PMID 29507755]; VWA8 (BioGRID) [PMID 32877691]; WWOX (BioGRID) [PMID 30619736]; ZNF598 (BioGRID) [PMID 28685749]; ZNF746 (BioGRID) [PMID 25315684]; ZNF782 (BioGRID) [PMID 31536960]; ZRANB1 (BioGRID) [PMID 35944360].
NDUFS3 is affected by FAD (IntAct) [PMID 14681455, 16756485, 16828051, 24344204, 30030361]; FMN(3-) (IntAct) [PMID 14681455, 16756485, 16828051, 24344204, 30030361]; Fe2S2 iron-sulfur cluster (IntAct) [PMID 14681455, 16756485, 16828051, 24344204, 30030361]; Fe4S4 iron-sulfur cluster (IntAct) [PMID 14681455, 16756485, 16828051, 24344204, 30030361]; iron-sulfur cluster (IntAct) [PMID 14681455, 16756485, 16828051, 24344204, 30030361].
NDUFS3 is in a complex with ECSIT (CORUM) [PMID 17344420]; MT-ND1 (IntAct/CORUM) [PMID 12611891, 12941961, 14681455, 16756485, 16828051, 17557076 and 2 more]; MT-ND2 (IntAct/CORUM) [PMID 12611891, 14681455, 16756485, 16828051, 24344204, 30030361]; MT-ND3 (IntAct/CORUM) [PMID 12611891, 14681455, 16756485, 16828051, 24344204, 30030361]; MT-ND4 (IntAct) [PMID 14681455, 16756485, 16828051, 24344204, 30030361]; MT-ND4L (IntAct/CORUM) [PMID 12611891, 14681455, 16756485, 16828051, 24344204, 30030361]; MT-ND5 (IntAct/CORUM) [PMID 12611891, 14681455, 16756485, 16828051, 24344204, 30030361]; MT-ND6 (IntAct/CORUM) [PMID 12611891, 14681455, 16756485, 16828051, 24344204, 30030361]; NDUFA1 (IntAct/CORUM) [PMID 12611891, 14681455, 16756485, 16828051, 24344204, 30030361]; NDUFA10 (IntAct/CORUM) [PMID 12611891, 14681455, 16756485, 16828051, 24344204, 30030361]; NDUFA11 (IntAct/CORUM) [PMID 12611891, 14681455, 15317750, 16756485, 16828051, 24344204 and 1 more]; NDUFA12 (IntAct/CORUM) [PMID 12611891, 14681455, 15317750, 16756485, 16828051, 24344204 and 1 more]; NDUFA13 (IntAct/CORUM) [PMID 12611891, 14681455, 15317750, 16756485, 16828051, 24344204 and 1 more]; NDUFA2 (IntAct/CORUM) [PMID 12611891, 12941961, 14681455, 15317750, 16756485, 16828051 and 2 more]; NDUFA3 (IntAct/CORUM) [PMID 12611891, 14681455, 16756485, 16828051, 24344204, 30030361]; NDUFA4 (CORUM) [PMID 12611891]; NDUFA5 (IntAct/CORUM) [PMID 12611891, 14681455, 15317750, 16756485, 16828051, 24344204 and 1 more]; NDUFA6 (IntAct/CORUM) [PMID 12611891, 12941961, 14681455, 16756485, 16828051, 17557076 and 2 more]; NDUFA7 (IntAct/CORUM) [PMID 12611891, 14681455, 15317750, 16756485, 16828051, 24344204 and 1 more]; NDUFA8 (IntAct/CORUM) [PMID 12611891, 14681455, 16756485, 16828051, 24344204, 30030361]; NDUFA9 (IntAct/CORUM) [PMID 12611891, 12941961, 14681455, 16756485, 16828051, 17557076 and 2 more]; NDUFAB1 (IntAct/CORUM) [PMID 12611891, 14681455, 16756485, 16828051, 24344204, 30030361]; NDUFAF1 (CORUM) [PMID 17344420, 17557076]; NDUFB1 (IntAct/CORUM) [PMID 12611891, 14681455, 16756485, 16828051, 24344204, 30030361]; NDUFB10 (IntAct/CORUM) [PMID 12611891, 14681455, 16756485, 16828051, 24344204, 30030361].
NDUFS3 is in a complex with NDUFB11 (IntAct/CORUM) [PMID 12611891, 14681455, 16756485, 16828051, 24344204, 30030361]; NDUFB2 (IntAct/CORUM) [PMID 12611891, 14681455, 16756485, 16828051, 24344204, 30030361]; NDUFB3 (IntAct/CORUM) [PMID 12611891, 14681455, 16756485, 16828051, 24344204, 30030361]; NDUFB4 (IntAct/CORUM) [PMID 12611891, 14681455, 16756485, 16828051, 24344204, 30030361]; NDUFB5 (IntAct/CORUM) [PMID 12611891, 14681455, 16756485, 16828051, 24344204, 30030361]; NDUFB6 (IntAct/CORUM) [PMID 12611891, 12941961, 14681455, 16756485, 16828051, 17557076 and 2 more]; NDUFB7 (IntAct/CORUM) [PMID 12611891, 14681455, 16756485, 16828051, 24344204, 30030361]; NDUFB8 (IntAct/CORUM) [PMID 12611891, 14681455, 16756485, 16828051, 24344204, 30030361]; NDUFB9 (IntAct/CORUM) [PMID 12611891, 14681455, 16756485, 16828051, 24344204, 30030361]; NDUFC1 (IntAct/CORUM) [PMID 12611891, 14681455, 16756485, 16828051, 24344204, 30030361]; NDUFC2 (IntAct/CORUM) [PMID 12611891, 14681455, 16756485, 16828051, 24344204, 30030361]; NDUFS1 (IntAct/CORUM) [PMID 12611891, 14681455, 15317750, 16756485, 16828051, 24344204 and 1 more]; NDUFS2 (IntAct/CORUM) [PMID 12611891, 12941961, 14681455, 15317750, 16756485, 16828051 and 2 more]; NDUFS4 (IntAct/CORUM) [PMID 12611891, 12941961, 14681455, 15317750, 16756485, 16828051 and 2 more]; NDUFS5 (IntAct/CORUM) [PMID 12611891, 12941961, 14681455, 16756485, 16828051, 24344204 and 1 more]; NDUFS6 (IntAct/CORUM) [PMID 12611891, 14681455, 15317750, 16756485, 16828051, 24344204 and 1 more]; NDUFS7 (IntAct/CORUM) [PMID 12611891, 12941961, 14681455, 15317750, 16756485, 16828051 and 3 more]; NDUFS8 (IntAct/CORUM) [PMID 12611891, 14681455, 15317750, 16756485, 16828051, 24344204 and 1 more]; NDUFV1 (IntAct/CORUM) [PMID 12611891, 14681455, 15317750, 16756485, 16828051, 24344204 and 1 more]; NDUFV2 (IntAct/CORUM) [PMID 12611891, 12941961, 14681455, 15317750, 16756485, 16828051 and 2 more]; NDUFV3 (IntAct/CORUM) [PMID 12611891, 14681455, 15317750, 16756485, 16828051, 24344204 and 1 more]; TOMM20 (CORUM) [PMID 17344420].